Organism: Mus musculus
Source: miEAA, miRWalk GO mature

microRNAs (42):
- mmu-miR-340-5p
- mmu-miR-217-5p
- mmu-miR-297a-5p
- mmu-miR-9-5p
- mmu-miR-214-3p
- mmu-miR-30e-5p
- mmu-miR-19b-3p
- mmu-miR-20a-5p
- mmu-miR-136-5p
- mmu-miR-758-3p
- mmu-miR-149-5p
- mmu-miR-27b-3p
- mmu-miR-223-3p
- mmu-miR-486a-5p
- mmu-miR-17-5p
- mmu-miR-30a-5p
- mmu-miR-451a
- mmu-miR-206-3p
- mmu-miR-503-5p
- mmu-miR-15a-5p
- mmu-miR-495-3p
- mmu-miR-181b-5p
- mmu-let-7d-5p
- mmu-miR-26a-5p
- mmu-miR-30d-5p
- mmu-miR-7578
- mmu-miR-324-3p
- mmu-miR-181a-5p
- mmu-miR-216a-5p
- mmu-miR-541-5p
- mmu-miR-24-3p
- mmu-miR-301b-3p
- mmu-let-7b-5p
- mmu-miR-124-3p
- mmu-miR-21a-5p
- mmu-miR-7b-5p
- mmu-miR-425-5p
- mmu-miR-381-3p
- mmu-miR-205-5p
- mmu-miR-362-5p
- mmu-miR-18a-5p
- mmu-miR-34b-5p

microRNA set: GO0007611 learning or memory
